Gene set: fact complex
Species: Homo sapiens
Database: Harmonizome dataset COMPARTMENTS Text-mining Protein Localization Evidence Scores
Description: An abundant nuclear complex, which was originally identified in mammalian systems as a factor required for transcription elongation on chromatin templates. The FACT complex has been shown to destablilize the interaction between the H2A/H2B dimer and the H3/H4 tetramer of the nucleosome, thus reorganizing the structure of the nucleosome. In this way, the FACT complex may play a role in DNA replication and other processes that traverse the chromatin, as well as in transcription elongation. FACT is composed of two proteins that are evolutionarily conserved in all eukaryotes and homologous to mammalian Spt16 and SSRP1. In metazoans, the SSRP1 homolog contains an HMG domain; however in fungi and protists, it does not. For example, in S. cerevisiae the Pob3 protein is homologous to SSRP1, but lacks the HMG chromatin binding domain. Instead, the yFACT complex of Spt16p and Pob3p, binds to nucleosomes where multiple copies of the HMG-domain containing protein Nhp6p have already bound, but Nhp6p does not form a stable complex with the Spt16p/Pob3p heterodimer. (Gene Ontology, GO_0035101)
Set type: cellular component
Association: protein-cellular component associations from automated text-mining of biomedical literature
Measurement: association by text-mining

Genes (66):
SSRP1 TCEANC SUPT6H SUPT4H1 SUPT5H H2AB2 H2AC14 H2AJ H2AC7 H2AC17 H2AC12 H2AC11 MACROH2A2 H2AC8 H2AC4 H2AZ2 H2AB1 MACROH2A1 SUPT16H TCEA2 H2AC20 H2AC18 H2AC19 AICDA DHX30
RNF40 CENPH CENPL CENPQ H3-3B H3-3A PCF11 CENPN SETX CENPU NEK9 H2BC26 H2BC18 H2BC9 H3-7 H2BC5 H2BC4 H2BC7 H2BC1 MRC1 GTF2B NUCLEOLIN CENPT TERF2 MCM5
WDHD1 MRTFA MCM10 HAT1 CDK9 CHD1 NPM1 SETD2 ATRX ACLY CENPS CDC7 MYOCD SLK SETD1A GMNN
